Organism: Homo sapiens
Source: Enrichr library Rummagene transcription factors
Set type: gene sets mined from supplementary tables of open-access papers
Resource: https://rummagene.com/

Genes (131):
CLMP, ANXA9, LOXL4, ZIC5, CELSR2, HLA-DRB4, SMCO3, FOXN1, JAK2, STC2, POU3F1, SCNN1G, ECE1, NR1D1, KCNK6, HSD11B2, OSTF1, MYBL1, HLA-DRB1, HSPB8, PHLDA1, MUC16, DEPTOR, KCNC1, AMER1,
C5AR2, MSI2, RAPGEFL1, RET, PLIN5, CILP2, HLA-DRB5, CA12, XBP1, PADI3, PSD2, NT5DC3, BHLHE41, RBP3, FOXC1, P2RY2, FASN, SGK3, BSN, TMEM164, ZDHHC22, UNC119, INPP5F, TMEM64, HIPK2,
P2RX2, PTGES, SLC7A5, EGR1, ATP11A, VWF, FOXF1, TUBA3D, SULT2B1, EGR3, SLC2A1, SYT12, IGFBP4, NHERF1, SIAH2, ADAM12, ERN1, EPOP, SMG1, SHC4, KCNF1, ST8SIA6, KCNK5, NALF2, IL20,
HPDL, HLA-DRB3, RASGRP1, GRIK3, CXCL12, KBTBD7, FJX1, PLEKHH1, SEMA3G, WWC1, LRG1, CELSR1, ELF1, KAZN, GSE1, NMRK1, SLC5A5, ELOVL2, MGAT3, GLDC, IL17RB, INSYN1, ARF6, CHRM4, SLC22A5,
FMN1, MBOAT1, TIAM1, SAMD15, AMZ1, AOC3, ISYNA1, ADRA2A, CXXC5, ZNF703, SYNDIG1, NPY1R, TFF1, PADI2, PIM1, ADAMTS12, SNX24, NEFH, NXNL2, TMEM26, CISH, GREB1, SCNN1B, WHRN, RBM24,
PGR, C8orf44-SGK3, CCDC88C, TPD52L1, TUBA3C, CHDH

Set: PMC4792926-ncomms10810-s3.xlsx-list3 G9a PHF20-overlaps-gene PHF20
Study: PMC4792926
